positive regulation of snRNA transcription by RNA polymerase II
Sus scrofa, Gene Ontology annotations

Any process that activates or increases the frequency, rate or extent of snRNA transcription mediated by RNA polymerase II.

Identifier: GO:1905382
Synonyms: positive regulation of snRNA transcription from Pol II promoter; positive regulation of snRNA transcription from RNA polymerase II promoter; up regulation of snRNA transcription from Pol II promoter; up regulation of snRNA transcription from RNA polymerase II promoter; up-regulation of snRNA transcription from Pol II promoter; up-regulation of snRNA transcription from RNA polymerase II promoter
Parent terms: is a positive regulation of transcription by RNA polymerase II; is a regulation of snRNA transcription by RNA polymerase II
Regulates: positively regulates snRNA transcription by RNA polymerase II
Aspect: biological process
Evidence codes: IEA electronic annotation; ISS sequence or structural similarity

Genes annotated directly (2):
- LARP7 (La ribonucleoprotein 7, transcriptional regulator): involved in, IEA
- MYOD1 (myogenic differentiation 1): involved in, IEA; ISS
